Transcription factor: HMS1 (Hms1p)
Species: Saccharomyces cerevisiae
Database: TFLink, small-scale evidence

Targets (2):
- CIT2 (citrate (Si)-synthase CIT2): tag visualisation by enzyme assay [Yeastract]; PMID 20162531, 24170807
- INO1 (inositol-3-phosphate synthase INO1): array technology/partial DNA sequence identification by hybridization,tag visualisation by enzyme assay [Yeastract]; PMID 24170807, 20935143, 16880382
